RNA polymerase II transcriptional preinitiation complex assembly (GO:0051123)
Saccharomyces cerevisiae, YeastEnrichr library GO Biological Process 2018

Set type: genes annotated to a Gene Ontology biological process

Genes (34):
BUR6, GAL11, HOT1, MED11, MED2, MED6, NCB2, NHP6A, NUT2, PGD1, ROX3, SIN4, SPT15, SRB2, SRB5, SUA7, TAF1, TAF10, TAF11, TAF12, TAF13, TAF14, TAF2, TAF3, TAF4,
TAF5, TAF6, TAF7, TAF8, TAF9, TFG1, TFG2, TOA1, TOA2
